Transcription factor: Erf (Ets2 repressor factor) (part 1 of 3)
Species: Mus musculus
Database: UniBind robust binding sites
Method: ChIP-seq peaks with a well-placed motif match, within 1000 bases of a transcription start site; from most of the collection's experiments

Genes with a site, most supported first (7081):
Fam168b Hibch Mob4 Bzw1 Klf7 Arpc2 Stk11ip Farsb Hjurp Per2 Gin1 Ppip5k2 Lemd1 Adipor1 ENSMUSG00000097448 Tpr Odr4 Smg7 Ufc1 Usf1 Ppp2r5a Lpgat1 Utrn ENSMUSG00000019865 Vta1
Nhsl1 Sgk1 Tbpl1 LOC139637970 Zbtb24 Slc25a16 Herc4 ENSMUSG00000045391 Cdc34 Sbno2 Rps15 Tcf3 Sirt6 Ccdc59 Mettl25 Krr1 Llph Dbnl Polm Etaa1 ENSMUSG00000086468 Actr2 Cct4 Rars1 Ublcp1
Med7 Trim41 Trim7 Cdk2ap1rt Sec24a Ube2b Gm12204 Rpl26 Cyb5d1 Naa38 Sox15 Pfn1 Mnt Crk Nf1 Supt4a Nme1 Nme1-nme2 Mrpl10 Lrrc46 Pgap3 Krtap4-25 Dnajc7 Nkiras2 Rpl27
Gpatch8 Ddx5 Cep95 Mtnap1 Vcf1 Cdc42ep4 Exoc7 Snhg20 ENSMUSG00000088529 Mir6516 Pgs1 Cant1 Eif4a3 Mrpl12 Asxl2 1110002L01Rik Rps7 ENSMUSG00000112545 Sptlc2 ENSMUSG00000086689 Papola Exoc2 ENSMUSG00000056257 Wrnip1 Ippk
Sema4d Tut7 ENSMUSG00000114354 Arrdc3 ENSMUSG00000089827 Ankra2 Utp15 Bdp1 Rpl15 Nkiras1 Ube2e1 Tmem260 Ppp2r2a Ccar2 Slc39a14 Ubac2 ENSMUSG00000102112 Rpl37 Mtmr12 Trappc9 Exosc4 Atf4 Pfkm Senp1 ENSMUSG00000097150
Bcdin3d Cbx5 Rimbp3 Dvl3 Gm16618 Magef1 Eif4a2 Lpp Timmdc1 4930453N24Rik Mrpl39 Uqcc4 Rpl10a Gm49889 Stk38 Rps18 Vps52 Abcc10 Tomm6 Tomm6os Sgo1 Zfp959 Zfp119b Plin3 Fbxl17
Myl12b Birc6 Cebpzos ENSMUSG00000117361 Epc1 Rnf138 Srp19 Ctnna1 Ap3s1 Atg12 C330018D20Rik Rhod A930001C03Rik B4gat1 Gm50388 Sf3b2 Gm50203 Eif1ad Banf1 Mark2 Ubxn1 Mta2 Tjp2 Fra10ac1 Noc3l
Bloc1s2 Shoc2 Bbip1 Nanos1 Grk5 Surf6 Dync2i2 Fubp3 Fbxw2 Rif1 Rbm45 Itgav Arhgap1 Zfp408 Spred1 Gabpb1 ENSMUSG00000098024 Sppl2a Ap4e1 Snrnp200 1810024B03Rik Snrpb Pdrg1 Oser1 ENSMUSG00000099632
Sys1 Gm14302 Gm20458 Zfp335 Zfp335os Trp53rkb Mocs3 Dpm1 ENSMUSG00000093752 Pik3ca Ttc14 Elf2 4930577N17Rik 4931440P22Rik Fbxw7 1700113A16Rik Tpm3 Gabpb2 Gm16740 Setdb1 Rprd2 Sf3b4 ENSMUSG00000097204 Dclre1b Ap4b1
Gm43064 Sars1 Elovl6 Gm35986 Gar1 Ints12 Gstcd Trmt10a Mttp Bag1 Chmp5 Tln1 Creb3 Gne Rraga Kti12 Nrdc Scmh1 Sf3a3 Yrdc 1110065P20Rik Gm29942 ENSMUSG00000087943 ENSMUSG00000092909 Gm52956
Agtrap Dffb Cep104 Rer1 Morn1 Cdk11b Gm16023 Ube2j2 Dmtf1 Gm29254 Psmc2 Dnajc2 Rint1 1700096K18Rik Utp3 Pkd2 Tfip11 Alkbh2 Bicdl1 Atxn2 Sfswap ENSMUSG00000104873 Gtf2ird2 Wipi2 Zfp316
BC030343 Zdhhc4 ENSMUSG00000089889 Rac1 Pan3 Sdhaf3 Gm26774 Kbtbd2 ENSMUSG00000108080 Chmp3 ENSMUSG00000107406 Thumpd3 Gm43868 Gt(ROSA)26Sor Setd5 Hnrnpf Gm43863 Fbxl14 Kdm5a Phc1 Gm5112 Cops7a Etv6 Tfpt Prpf31
Rpl28 Zfp865 Rps5 Plaur Dpy19l3 Zfp175 Zfp719 1700028J19Rik 2410002F23Rik Gm28496 Nosip Prrg2 Gtf2h1 Hps5 Spty2d1 Gm32031 Fanci Polg ENSMUSG00000108599 Rps17 3110040N11Rik Gm45016 Gm45845 Eif3f Akip1
Tnrc6a Tufm Atxn2l Ino80e Hirip3 Pagr1a Pagr1b Zfp668 Zfp646 Gm16201 Lig4 Abhd13 Ing1 Arhgef7 Atp11a Champ1 Erlin2 Mak16 Leprotl1 Frg1 Tmem192 Gm45242 Zfp869 Atp13a1 Zfp866
Kxd1 Ssbp4 Gm45546 Lsm4 Pik3r2 ENSMUSG00000100691 Ocel1 Fam32a Usp38 Mri1 Polr2c Tk2 E2f4 Pdf Cog8 Nip7 Cyb5b Wwp2 Ist1 Ap1g1 Ddx19b Exosc6 Atmin Zc3h18 Spg7
Vps9d1 Zfp276 Nup133 Gm45890 Egln1 Tsnax Chordc1 Hinfp Ube4a Bud13 Gm5617 Rbm7 Fbxo22 Cyb5r4 Syncrip Rassf1 Arih2 Celsr3 Oxsr1 Pgk1 Mrpl15 Lypla1 Gm37988 Tcea1 Atp6v1h
Rb1cc1 ENSMUSG00000090031 Gm37275 ENSMUSG00000097797 Rrs1 Gm29520 Mybl1 Vcpip1 Gm39590 Sgk3 Snhg6 Cspp1 Arfgef1 Ncoa2 Tram1 Gm36947 Rpl7 Gm28095 Eloc D030040B21Rik Tmem70 Ly96 Mir206 Lincmd1 Mcm3
Tram2 Gm28287 Tmem14a Smap1 Phf3 Ptp4a1 Prim2 1700001G17Rik Rab23 Zfp451 Imp4 Vma22 Gm37146 Gm38049 Uggt1 Arid5a Kansl3 Ankrd39 Cox5b Tmem131 Inpp4a ENSMUSG00000102231 Unc50 Coa5 Mgat4a
Tsga10 Gm26805 Mrpl30 Mitd1 Eif5b Txndc9 Rpl31 Tbc1d8 Map4k4 Il18rap AI597479 Tgfbrap1 Fhl2 ENSMUSG00000099576 Tpp2 Tex30 Poglut2 Bivm Wdr75 Slc40a1 Gm28151 9330175M20Rik Gm37535 Gm29453 Myo1b
Gm31812 Nab1 Nemp2 Ormdl1 Pms1 Gm28778 Osgepl1 Asnsd1 Gm28551 Asdurf Ankrd44 Sf3b1 Coq10b ENSMUSG00000103030 Hspd1 Hspe1 Mars2 Boll Satb2 Kctd18 Aox1 Clk1 Ppil3 Nif3l1 Orc2
Gm15834 Gm20257 Cflar Casp8 Gm37760 Mpp4 Als2 Gm37737 Sumo1 Nop58 Bmpr2 Wdr12 Cyp20a1 Raph1 Fastkd2 Mdh1b Creb1 Mettl21a Gm28982 Idh1 Pikfyve Rpe Gm28497 Ikzf2 Bard1
Atic ENSMUSG00000094050 ENSMUSG00000093956 ENSMUSG00000093843 Xrcc5 Rpl37a Tns1 Rufy4 Gm37931 Zfp142 Bcs1l Rnf25 Stk36 Cnppd1 Ankzf1 Atg9a Glb1l Stk16 Dnajb2 Chpf Tmem198 Slc4a3 Acsl3 Utp14b Wdfy1
ENSMUSG00000104497 Mrpl44 Cul3 Mff ENSMUSG00000097564 Ccl20 Pid1 Trip12 Fbxo36 Itm2c Armc9 Nucleolin ENSMUSG00000073627 Cops7b Dis3l2 Eif4e2 Gigyf2 Ngef Neu2 Atg16l1 Dgkd Gm19582 Ugt1a7c Ugt1a6a Arl4c
ENSMUSG00000088371 Agap1 Gm28199 Lrrfip1 Ube2f Hes6 Gm19085 Ift54 Twist2 Ndufa10 Cops9 Dusp28 Capn10 Sned1 Mterf4 Gm28535 Farp2 Gm28536 Stk25 Thap4 Atg4b Dtymk Ing5 D2hgdh Fam174a
Macir Pam Rnf152 Gm17634 ENSMUSG00000100247 Bcl2 Vps4b Serpinb10 Gm28189 Tsn Nifk Clasp1 Inhbb Epb41l5 Ptpn4 Tmem177 Insig2 Gm37174 ENSMUSG00000101791 Ddx18 Actr3 Slc35f5 Mgat5 Ccnt2 2900009J06Rik
Rab3gap1 Ubxn4 Dars1 Pfkfb2 Gm29427 Yod1 ENSMUSG00000086706 Eif2d Ikbke Srgap2 Nucks1 Elk4 F730311O21Rik Dstyk Rbbp5 6030442K20Rik Mdm4 Gm29257 Pik3c2b Ppp1r15b Gm26616 Snrpe Btg2 Gm38140 Tmem183a
Rabif ENSMUSG00000096712 Lgr6 Arl8a Rnpep Timm17a Ipo9 Csrp1 Lad1 Pkp1 ENSMUSG00000103594 Camsap2 Zfp281 Platr23 ENSMUSG00000097113 Gm37101 Nek7 2310009B15Rik Zbtb41 Uchl5 Ro60 Gm29170 Rgs2 Ivns1abp ENSMUSG00000100954
Swt1 Trmt1l 1700025G04Rik Tsen15 Arpc5 Rgl1 Lamc2 Gm38009 Dhx9 Rnasel C230024C17Rik Gm29282 Gm9530 Mr1 Acbd6 Tor1aip1 Tor1aip2 Axdnd1 Abl2 Fam20b Ralgps2 ENSMUSG00000101905 Gm28694 Cop1 4930523C07Rik
ENSMUSG00000104111 Mrps14 Cacybp 4933417C20Rik Gm36975 Zbtb37 Gas5 Gm26224 Gm22357 Gm22489 Cenpl Dars2 Klhl20 Prdx6 Suco Pigc Gm38304 Dnm3 Mettl13 Gorab Scyl3 Mettl18 Firrm Slc19a2 Ccdc181
Nme7 Blzf1 Gm37184 Sft2d2 Tiprl Mpc2 Dcaf6 Pou2f1 Gm26665 Tmco1 Mgst3 Nuf2 Uap1 Gm37748 Gm6345 Nos1ap Dusp12 Gm26620 Fcgr4 Cfap126 Mpz Sdhc Tomm40l Ndufs2 B4galt3
Dedd Pfdn2 Nit1 Ncstn Copa Pex19 Igsf8 Pigm Igsf9 Tagln2 4933439K11Rik Ifi209 Ifi204 Ifi211 Or10aa1 Exo1 Cox20 ENSMUSG00000086350 Hnrnpu Drc8 Tfb2m Cnst Ahctf1 ENSMUSG00000073486 Cdc42bpa
Psen2 Gm31728 Itpkb ENSMUSG00000055676 Parp1 Lin9 Acbd3 Gm38293 Sde2 Tmem63a Ephx1 Nvl Cnih4 Wdr26 Lbr Degs1 Fbxo28 ENSMUSG00000102234 Capn2 Aida Brox Mia3 Taf1a Dusp10 1700056E22Rik
Mtarc2 Iars2 Gm37785 Rrp15 ENSMUSG00000097784 Spata17 Gpatch2 Ptpn14 Rps6kc1 Angel2 Tatdn3 Nsl1 Gm38161 Atf3 D730003I15Rik Pacc1 ENSMUSG00000097416 Traf5 Gm26879 Rcor3 Hhat Sertad4 Gm15867 A130010J15Rik Lamb3
Mir205hg A330023F24Rik Gm16897 Cr1l Mthfd1l Zbtb2 Rmnd1 Dcph1 Fbxo5 Mtrf1l Ulbp1 Lrp11 Pcmt1 Lats1 Katna1 Tab2 Stxbp5 ENSMUSG00000112146 Rab32 Shprh Stx11 Ltv1 Fuca2 Adat2 Pex3
Hivep2 Gm24343 Gm48844 Cited2 Abracl Reps1 Perp Tnfaip3 Ifngr1 Map3k5 Bclaf1 ENSMUSG00000069713 4930455C13Rik Rps12 Gm23130 Gm40614 Med23 Arg1 ENSMUSG00000112758 Arhgap18 Mtcl3 ENSMUSG00000056316 Echdc1 ENSMUSG00000110830 Trmt11
Hddc2 Rnf217 Rwdd1 Calhm5 Dse Tspyl1 Nt5dc1 Frk ENSMUSG00000097742 Tube1 Fam229b Traf3ip2 Gm16364 Rev3l Traf3ip2os1 Rpf2 Gtf3c6 ENSMUSG00000065870 Snord3a Gm47867 Amd1 Cdk19 ENSMUSG00000038491 Wasf1 Cdc40
Smpd2 Ppil6 Cd164 Snx3 Ostm1 Bend3 Cd24a Rtn4ip1 Crybg1 ENSMUSG00000075162 Atg5 Gm47392 Hace1 Dcbld1 Gopc Gm47580 Nus1 Mcm9 Man1a Gm16998 Gja1 Serinc1 Gcc2 Ccdc138 Edar
Septin10 Sowahc ENSMUSG00000094824 Dnajb12 Slc29a3 Eif4ebp2 Sar1a ENSMUSG00000112581 Aifm2 Fam241b Hk1 Hk1os Ddx21 Gm47257 Ddx50 Dna2 Ctnna3 Reep3 Nrbf2 Zfp365 Arid5b Cdk1 Ank3 Mrln Tfam
Ube2d1 Gm20609 Snrpd3 Gucd1 Prmt2 Mcm3ap Ybey Pofut2 Gm10941 Adarb1 Slx9 Ube2g2 Cfap410 Pwp2 Trappc10 Agpat3 Gm47992 ENSMUSG00000112641 Rrp1 ENSMUSG00000112623 Syde1 ENSMUSG00000112021 2610008E11Rik Plpp2 Mier2
Tpgs1 Polrmt Rnf126 Ptbp1 E130317F20Rik Med16 ENSMUSG00000095023 Kiss1r R3hdm4 Tmem259 ENSMUSG00000095615 Arhgap45 Gpx4 Midn Fam174c Pwwp3a Ndufs7 Dazap1 2310011J03Rik Mex3d Rexo1 Klf16 Abhd17a Gm29093 Gm49322
Csnk1g2 Dot1l ENSMUSG00000083808 Gng7 Slc39a3 Zbtb7a Dapk3 ENSMUSG00000053603 Apba3 Mrpl54 Pip5k1c Dohh Mir1191b Nfic Gm47697 BC025920 Gm10778 BC024063 ENSMUSG00000112110 Zfp938 Gm4924 Uqcc6 Glt8d2 Txnrd1 Gm38560
Chst11 Nopchap1 Washc4 Appl2 Polr3b ENSMUSG00000097309 Ric8b Abtb3 Prdm4 Fbxo7 ENSMUSG00000097692 1810014B01Rik Hsp90b1 Ttc41 ENSMUSG00000092686 ENSMUSG00000054027 Washc3 Gnptab Utp20 Scyl2 1500026H17Rik Actr6 Ikbip Apaf1 Slc25a3
Tmpo Nedd1 Mir1931 Elk3 Cep83 Cep83os Cradd Socs2 Ube2n ENSMUSG00000112439 Eea1 Btg1 Dusp6 ENSMUSG00000112544 Kitl Cep290 Tmtc3 Tmtc2 Gm15663 Ppp1r12a Pawr Gm36283 E2f7 Zdhhc17 Bbs10
Glipr1 Tbc1d15 Rab21 ENSMUSG00000112301 Thap2 Zfc3h1 Cnot2 Gm31593 Rab3ip ENSMUSG00000112627 Cct2 Cpsf6 Mdm2 Nup107 Rap1b Dyrk2 Tmbim4 9230105E05Rik ENSMUSG00000088924 Gm38289 Lemd3 Gm48591 Xpot Kics2 Mirlet7i
ENSMUSG00000112237 Mon2 Usp15 ENSMUSG00000099088 Gm4129 Lrig3 Marchf9 Cdk4 B4galnt1 Pip4k2c Dctn2 Ddit3 ENSMUSG00000092384 LOC139637967 Mars1 R3hdm2 ENSMUSG00000086499 Gm48815 Stat6 ENSMUSG00000040195 ENSMUSG00000087163 Naca Gls2 Pan2 Ankrd52
ENSMUSG00000088393 Nabp2 Rnf41 Myl6 Myl6b Esyt1 Gm29585 Zc3h10 Rpl41 Mir6917 Rps26 Cdk2 Pym1 Dnajc14 Tmem198b Bloc1s1 Patz1 Limk2 Rnf185 8430429K09Rik Morc2a Tug1 4921536K21Rik Dusp18 Lif
Mtmr3 Nf2 Thoc5 Nefh Ap1b1 Ewsr1 Rhbdd3 Gm11963 Xbp1 Ccdc117 Mrps24 Urgcp Ube2d-ps Ykt6 Nudcd3 A730071L15Rik Ddx56 Ogdh Zmiz2 Ppia ENSMUSG00000086839 Purb Ccm2 Gm24000 Tbrg4
Cobl Sec61g Egfr ENSMUSG00000085091 Ppp3r1 Pno1 Dnaaf10 C1d Meis1 Spred2 Rab1a Sertad2 Aftph Peli1 Vps54 Ugp2 Gm12043 Wdpcp Mdh1 Otx1 Tmem17 Usp34 Ahsa2 1700030C12Rik Gm47279
Rel Vrk2 ENSMUSG00000068314 Ppp4r3b ENSMUSG00000086725 Prorsd1 ENSMUSG00000085165 Mtif2 Gm12094 Eml6 Sptbn1 Psme4 Asb3 Erlec1 Bod1 Rhbdf1 Mpg Fbxw11 Insyn2b Mat2b Gm12148 Slu7 Ttc1 Rnf145 Clint1
Lsm11 Thg1l Mir8100 Nipal4 Havcr2 Rack1 Gm25296 Irgm1 Zfp62 Mgat1 Mapk9 Tbc1d9b Mrnip Sqstm1 Hnrnph1 Zfp2 Rmnd5b N4bp3 D930048N14Rik Trappc2b Sar1b Cdkl3 Ppp2ca ENSMUSG00000093006 Skp1
Hspa4 Aff4 Uqcrq Kif3a A430108G06Rik Mir7671 Irf1 ENSMUSG00000081098 Csf2 Rapgef6 ENSMUSG00000086039 Cdc42se2 Lyrm7 Hint1 Tnip1 Ccdc69 Atox1 G3bp1 Mfap3 Fam114a2 Sap30l 2010001A14Rik Cnot8 Mrpl22 Zfp692
Gm12258 2810021J22Rik Trim11 2310058D17Rik Mrpl55 2610507I01Rik Arf1 Wnt9a Zfp867 Zkscan17 4933439C10Rik Mprip Flcn ENSMUSG00000087249 Cops3 Nt5m Rasd1 Pemt Rai1 ENSMUSG00000098349 Drg2 Flii Top3a Smcr8 Dhrs7b
Natd1 Map2k3os Usp22 Aldh3a2 Mapk7 Ulk2 Akap10 Specc1 Cenpv Lrrc75a Mmgt2 Trim16 Tvp23b Pmp22 Cox10 ENSMUSG00000087497 Elac2 Zkscan6 Tmem238l Adprm Sco1 Ntn1 Ndel1 Slc25a35 Borcs6
ENSMUSG00000072809 Snord118 Vamp2 Per1 9130213A22Rik Chd3 Mpdu1 Mir1934 Cd68 Eif4a1 Polr2a Kctd11 Mir6924 Acap1 Gps2 Eif5a Ctdnep1 Elp5 ENSMUSG00000105100 Phf23 Bacc1 Gm21988 Rnasek Med11 Cxcl16
Zmynd15 Slc25a11 Rnf167 Spag7 Camta2 Zfp3 C1qbp Dhx33 Derl2 Mis12 Txndc17 4933427D14Rik Gm57849 Mybbp1a Ube2g1 Zzef1 Cyb5d2 Haspin Cluh Tsr1 Sgsm2 Srr Smg6 Ovca2 Dph1
Mir22hg Prpf8 Inpp5k Ywhae Gm16075 Vps53 Dbil5 Gemin4 Nxn Timm22 Abr Tmigd1 Blmh Nsrp1 Mir423 Ssh2 Git1 Nufip2 Dhrs13 Dhrs13os Eral1 Traf4 Rab34 Supt6 Sdf2
Bltp2 Poldip2 Vma12 Ift20 Tnfaip1 Ccnq Wsb1 Mir193a Utp6 Crlf3 Tefm 5730455P16Rik Zfp207 Psmd11 Myo1d Cct6b Zfp830 Rffl Rad51d Gm48467 AA465934 Pex12 Ap2b1 Mmp28 Heatr6
Hnf1b ENSMUSG00000085235 Ddx52 Synrg Aatf Mrm1 Dhrs11 4930502E09Rik Myo19 Pigw Usp32 Bcas3 Tbx2 2610027K06Rik Brip1 Brip1os Ints2 Rnft1 Tubd1 Rps6kb1 Vmp1 Ptrh2 Cltc Dhx40 Smg8
ENSMUSG00000098925 ENSMUSG00000105115 Mtmr4 Srsf1 Gm11508 ENSMUSG00000018378 Mrps23 Msi2 C030037D09Rik Scpep1 Pctp Tom1l1 Utp18 Mbtd1 Nme2 Spag9 Tob1 Luc7l3 Rsad1 Lrrc59 Mrpl27 Eme1 ENSMUSG00000089404 Ppp1r9b Itga3
Dlx4 Kat7 Gm11520 Spop Nxph3 Phb1 ENSMUSG00000085578 4833417C18Rik Gm11534 Gm37179 Snf8 Ube2z ENSMUSG00000099107 ENSMUSG00000099133 Hoxb7 Snx11 Nfe2l1 Cdk5rap3 D030028A08Rik Sp2 Gm11532 Kpnb1 ENSMUSG00000085586 ENSMUSG00000093004 Mllt6
Pcgf2 Snora21 Rpl23 Lasp1 Rpl19 Cdk12 Stard3 1700003D09Rik Erbb2 Mien1 Gm12352 Grb7 Gm22059 Nr1d1 Rara Krt10 Krt13 Krt19 Gm11597 Krt17 ENSMUSG00000086163 Eif1 Jup P3h4 Acly
Odad4 Cnp Kat2a Rab5c Ghdc Stat5a Stat3 Coasy Psmc3ip Retreg3 Tubg1 Vps25 Becn1 Psme3 Rundc1 Gm27029 Ptges3l ENSMUSG00000064702 ENSMUSG00000065251 ENSMUSG00000065944 Dhx8 Mpp2 Tmem101 Tmub2 Atxn7l3
Gm11627 Ccdc43 Gjc1 Eftud2 Dnaaf19 Dcakd Nmt1 Hexim2 Plekhm1 Gosr2 C130046K22Rik Mettl2 Cyb561 Gm9910 Taco1 ENSMUSG00000085255 Map3k3 Ddx42 Ccdc47 Smarcd2 Ern1 Polg2 Smurf2 ENSMUSG00000099125 Kpna2
1810010H24Rik Bptf Nol11 Gm11714 Psmd12 Helz ENSMUSG00000059706 Prkca Gna13 Gm11696 Amz2 Prkar1a Fam20a Map2k6 ENSMUSG00000087259 4732490B19Rik Slc39a11 Cog1 Cpsf4l Rpl38 Nherf1 Nat9 Slc38a12 Fdxr Mrpl58
Kctd2 Atp5pd Sumo2 Gga3 Mrps7 Slc25a19 Grb2 Tsen54 Caskin2 Llgl2 Erln Itgb4 H3f3b Unk Wbp2 Trim65 Fbf1 Acox1 Ten1 Ubald2 Prpsap1 Sphk1 Jmjd6 Mettl23 Mfsd11
Srsf2 Mgat5b Sec14l1 Tmc6 Tmc8 Gm11724 Syngr2 Gm20708 Afmid Tk1 Cyth1 Usp36 Gm11748 Cbx8 Cbx4 Sgsh Slc26a11 Mir1932 Endov A930037H05Rik Baiap2 Gm11767 Tepsin Ndufaf8 Slc38a10
ENSMUSG00000085636 Bahcc1 Actg1 ENSMUSG00000093264 Mir6935 0610009L18Rik Faap100 Nploc4 Oxld1 Ccdc137 Hgs Arl16 Mcrip1 P4hb Arhgdia ENSMUSG00000102881 Alyref Anapc11 Pcyt2 Sirt7 Mir6936 Mafg Aspscr1 Cenpx Lrrc45
Cbr2 Gps1 Rfng Dus1l Fasn Csnk1d Narf Wdr45b Tbcd Qtgal Rab10os ENSMUSG00000084597 Sf3b6 Ldah Slc7a15 Laptm4a Wdr35 Ttc32 Rdh14 Smc6 Gen1 Cyria Gm35208 Ddx1 Mir6387
Ntsr2 E2f6 Gm36495 Rock2 Slc66a3 Pdia6 Nol10 ENSMUSG00000114024 Odc1 Hpcal1 Gm49326 Gm9229 Gm49697 Cpsf3 ENSMUSG00000062352 Adam17 Gm49586 Ywhaq Gm4419 Taf1b Grhl1 Rrm2 ENSMUSG00000113669 Gm47713 Pxdn
Tmem18 Lamb1 Dld Cbll1 Bcap29 Dus4l Cog5 Hbp1 Prkar2b Ccdc71l Nampt Sypl1 4933406C10Rik Etv1 Dock4 Zfp277 ENSMUSG00000114166 Dnajb9 Mir5627 Pnpla8 Gm47096 G2e3 Scfd1 Strn3 Hectd1
Dtd2 Nubpl Arhgap5 ENSMUSG00000112412 Eapp ENSMUSG00000096349 Gm24296 Ppp2r3c Prorp Psma6 Ralgapa1 ENSMUSG00000046747 ENSMUSG00000092949 Pax9 Mipol1 Prps1l3 Foxa1 Sec23a Gm22973 Trappc6b Pnn Fbxo33 Klhl28 Togaram1 Mis18bp1
Mgat2 Rpl36al 9330151L19Rik Gm49383 Klhdc1 Klhdc2 Nemf 5830428M24Rik Sos2 Atl1 Map4k5 Sav1 Tmx1 ENSMUSG00000113302 ENSMUSG00000114005 Frmd6 ENSMUSG00000113900 Actr10 Arid4a 3110056K07Rik Daam1 Jkamp L3hypdh Dhrs7 Ppm1a
Mnat1 Trmt5 Slc38a6 Prkch Gm11042 ENSMUSG00000113031 Gm39473 Ppp2r5e Mthfd1 Gm47525 Zbtb1 Zbtb25 Plekhg3 Mir5135 AI463170 Gpx2 Max Fut8 ENSMUSG00000112150 Gphn Gm48226 Atp6v1d Eif2s1 Plek2 Tmem229b
Plekhh1 9230116L04Rik 9430078K24Rik Actn1 Gm47766 Dcaf5 Exd2 Susd6 Gm47941 Srsf5 ENSMUSG00000112880 Cox16 S2bpcox16 Synj2bp Gm17191 ENSMUSG00000091947 Med6 Sipa1l1 Gm48242 Zfyve1 Rbm25 Psen1 Gm47681 Papln Numb
Acot5 ENSMUSG00000113776 Mideas Ptgr2 Zfp410 Gm47484 Abcd4 Fcf1 Arel1 Dlst Eif2b2 Nek9 Tmed10 Gm47819 Fos Ttll5 Erg28 Gpatch2l ENSMUSG00000088403 Irf2bpl Tmed8 Samd15 Ahsa1 Vipas39 ENSMUSG00000106561
Slirp ENSMUSG00000079036 Eif1ad14 Adck1 Gm5655 Tshr Cep128 Gtf2a1 Gm8378 Ptpn21 Gm47139 Efcab11 Tdp1 Psmc1 Nrde2 Gm10433 Gm48296 Calm1 Gpr68 Ppp4r3a D130020L05Rik Trip11 ENSMUSG00000093579 Rin3 Golga5
Itpk1 Lyset Moap1 Ubr7 Gm20604 Gon7 Gm28051 Ddx24 Dicer1 Syne3 Glrx5 ENSMUSG00000088789 ENSMUSG00000113722 Atg2b Gskip Vrk1 Ccdc85c Wars1 Wdr25 Gm27528 Ppp2r5c Gm19605 Hsp90aa1 Zfp839 Tecpr2
Cinp Gm48405 Ankrd9 Cdc42bpb Tnfaip2 Eif5 Mark3 2810029C07Rik Trmt61a Zfyve21 Xrcc3 Tmem179 Siva1 Akt1 ENSMUSG00000103898 Cep170b Cdca4 ENSMUSG00000113830 Jag2 Brf1 9230104M06Rik Mta1 Tedc1 Ighv14-2 Ighv1-47
Ighv1-58 Zfp386 Cdca7l Macc1 Gdi2 Tasor2 Calm5 Akr1e1 ENSMUSG00000094772 ENSMUSG00000053499 Klf6 Wdr37 Gm48374 Gtpbp4 Larp4b Gm28155 Gm48890 Zmynd11 Mtr Actn2 Heatr1 Lgals8 Tbce Gm48017 Ggps1
Arid4b Psma2 Mrpl32 AW209491 Gli3 ENSMUSG00000097806 Inhba Mplkip Sugct Cdk13 Yae1d1 Gm48778 Trim27 Zscan12 Zscan26 H1f5 ENSMUSG00000105839 Gm11292 H4c9 Vmn1r-ps100 C230035I16Rik ENSMUSG00000113440 ENSMUSG00000104750 H3c7 H2bc6
ENSMUSG00000080741 H4c3 Cmah ENSMUSG00000084788 Acot13 Tdp2 Aldh5a1 ENSMUSG00000086448 Prl6a1 Cdkal1 E2f3 Serpinb6a 1110046J04Rik Nqo2 Slc22a23 Gm47150 Prpf4b ENSMUSG00000113170 Eci2 Gm48703 Cdyl Fars2 Lyrm4 ENSMUSG00000114828 ENSMUSG00000114732
Rreb1 Riok1 Cage1 Snrnp48 Txndc5 ENSMUSG00000114638 Gm48056 Bloc1s5 Gm47400 Eef1e1 Slc35b3 ENSMUSG00000096932 Gm47061 Tfap2a Gcnt2 Pak1ip1 A730081D07Rik ENSMUSG00000100071 Hivep1 Edn1 Tbc1d7 Nol7 Ranbp9 Mcur1 Jarid2
Mylip Fam8a1 Tpmt Kdm1b Rnf144b ENSMUSG00000097375 Gm37238 ENSMUSG00000095214 Fam120a Cenpp Nol8 ENSMUSG00000091383 Secisbp2 Diras2 Sptlc1 Gm48548 Thoc3 4833439L19Rik Arl10 Higd2a Nop16 Faf2 Rnf44 Uimc1 Zfp346
Nsd1 Rab24 Lman2 Grk6 Ddx41 ENSMUSG00000114633 Caml Ddx46 Txndc15 Pcbd2 Macroh2a1 Smad5 ENSMUSG00000098328 ENSMUSG00000098614 ENSMUSG00000098732 Hnrnpa0 Hnrnpk Rmi1 Naa35 Isca1 ENSMUSG00000089875 Dapk1 Ctla2b Gm49392 Fancc
ENSMUSG00000102282 Habp4 Slc71a2 Zfp369 Zfp640 Uqcrb Ramacl Zfp712 ENSMUSG00000114516 Gm28557 Zfp457 Zfp595 Gm17039 Gm28044 Zfp953 Zfp456 Gm28041 Zfp429 Zfp87 Gm26965 Zfp748 9430065F17Rik Zfp729a ENSMUSG00000114923 Fastkd3
Mtrr Tent4a Med10 Mrpl36 Clptm1l Tert Slc12a7 Trip13 Brd9 Exoc3 Pdcd6 Gm47469 Cast Rhobtb3 Rfesd Mctp1 Slf1 2210408I21Rik Arb2a Nr2f1 Nr2f1os ENSMUSG00000114522 ENSMUSG00000114554 9330111N05Rik Gm4211
Tmem161b A230107N01Rik Ccnh Rasa1 Cox7c Tmem167 Xrcc4 Gm29680 Rps23 Atg10 Zcchc9 Zfyve16 Serinc5 Mtx3 Tent2 Ap3b1 Gm9776 Tbca Aggf1 Gfm2 Nsa2 Hexb Btf3 Gm9828 Fcho2
Ptcd2 Mrps27 ENSMUSG00000114282 Smn1 Gtf2h2 Ocln Rad17 ENSMUSG00000052293 ENSMUSG00000078941 Ccdc125 Cdk7 Kdg4 Cenph Slc30a5 Pik3r1 Mast4 Srek1 Erbin Nln Sgtb Ppwd1 Cenpk Adamts6 Cwc27 Srek1ip1
ENSMUSG00000114422 Zswim6 Smim15 ENSMUSG00000114307 Gm38397 Gpbp1 Mtrex Dhx29 Ccno Arl15 Ndufs4 4930544M13Rik 4930467J12Rik Parp8 Gm18945 Mrps30 ENSMUSG00000097411 Paip1 4833420G17Rik Zbtb35 ENSMUSG00000094634 Flnb Rpp14 Kctd6 Acox2
Fam107a Fam3d Fhit Ptprg Atxn7 Psmd6 Il3ra Oxsm Gm47794 Rarb Gm48162 Saysd1 Ecd Fam149b Mrps16 Anxa7 Ppp3cb 1810062O18Rik Sec24c Pofut4 Zswim8 Plau Dusp13b Samd8 Comtd1
A430057M04Rik Polr3a Gm26660 Gm32307 Zmiz1 Gm47920 Mir3075 Ppif Gm18215 Arf4 ENSMUSG00000090861 Pde12 ENSMUSG00000096052 Mir7672 Il17rd Selenok Actr8 Dcp1a Prkcd Rft1 Stimate Nek4 Glt8d1 Spcs1 Pbrm1
Gnl3 Bap1 Phf7 Dnah1 Gm49217 Sh3bp5 Eaf1 Mettl6 Ankrd28 Dph3 Oxnad1 Timm23 Parg Ercc6 Mapk8 Anxa8 Gm49129 A630023A22Rik Mmrn2 Gm49024 Wapl ENSMUSG00000115007 Sh2d4b Tspan14 Gm15765
Ero1a Psmc6 Gnpnat1 Ddhd1 Mir5131 Gm48917 Gmfb Wdhd1 Socs4 Gm49150 Mapk1ip1l ENSMUSG00000114977 Lgals3 Dlgap5 Ktn1 Ap5m1 Exoc5 Naa30 Parp2 Rpph1 Tep1 Gm26782 Osgep Apex1 Rnase4
Ang Mettl17 Zfp219 Tmem253 Gm49256 Hnrnpc Supt16 ENSMUSG00000097533 Tox4 Rab2b Mettl3 Trav13-2 Trdv4 Dad1 Abhd4 Oxa1l Mrpl52 Lrp10 ENSMUSG00000115767 Haus4 Ajuba Psmb5 Mir686 Acin1 1700123O20Rik
